Organism: Homo sapiens
Source: Enrichr library lncHUB lncRNA Co-Expression
Set type: genes whose expression correlates most with the named gene across public RNA-seq samples
Resource: https://amp.pharm.mssm.edu/lnchub/

Genes (100):
- SPI1 (Spi-1 proto-oncogene)
- ANKRD44 (ankyrin repeat domain 44)
- RCSD1 (RCSD domain containing 1)
- TLR7 (toll like receptor 7)
- FYB1 (FYN binding protein 1)
- AIF1 (allograft inflammatory factor 1)
- DOCK8 (dedicator of cytokinesis 8)
- CELF2 (CUGBP Elav-like family member 2)
- ITGB2 (integrin subunit beta 2)
- CD53 (CD53 molecule)
- ADAP2 (ArfGAP with dual PH domains 2)
- LY86 (lymphocyte antigen 86)
- ADORA3 (adenosine A3 receptor)
- EVI2A (ecotropic viral integration site 2A)
- SELPLG (selectin P ligand)
- FCGR3A (Fc gamma receptor IIIa)
- CARD8 (caspase recruitment domain family member 8)
- DOCK10 (dedicator of cytokinesis 10)
- DOCK2 (dedicator of cytokinesis 2)
- RNF130 (ring finger protein 130)
- SIGLEC9 (sialic acid binding Ig like lectin 9)
- TMIGD3 (transmembrane and immunoglobulin domain containing 3)
- ZNF333 (zinc finger protein 333)
- FCER1G (Fc epsilon receptor Ig)
- LILRB4 (leukocyte immunoglobulin like receptor B4)
- CYTH4 (cytohesin 4)
- RGS18 (regulator of G protein signaling 18)
- IL10RA (interleukin 10 receptor subunit alpha)
- KLRG1 (killer cell lectin like receptor G1)
- PIK3CG (phosphatidylinositol-4,5-bisphosphate 3-kinase catalytic subunit gamma)
- LILRB1 (leukocyte immunoglobulin like receptor B1)
- CCDC200 (coiled-coil domain containing 200)
- CD69 (CD69 molecule)
- TNRC6B (trinucleotide repeat containing adaptor 6B)
- TMEM106A (transmembrane protein 106A)
- LAPTM5 (lysosomal protein transmembrane 5)
- SIGLEC7 (sialic acid binding Ig like lectin 7)
- SPDYE1 (speedy/RINGO cell cycle regulator family member E1)
- TYROBP (transmembrane immune signaling adaptor TYROBP)
- FAM78A (family with sequence similarity 78 member A)
- TIPE2 (TNF alpha induced protein 8 like 2)
- VPS13C (vacuolar protein sorting 13 homolog C)
- FLT3 (fms related receptor tyrosine kinase 3)
- GPR34 (G protein-coupled receptor 34)
- GAPT (GRB2 binding adaptor protein, transmembrane)
- CD300A (CD300a molecule)
- CIITA (class II major histocompatibility complex transactivator)
- TLR1 (toll like receptor 1)
- SPDYE5 (speedy/RINGO cell cycle regulator family member E5)
- HELZ (helicase with zinc finger)
- HTR1F (5-hydroxytryptamine receptor 1F)
- CCR1 (C-C motif chemokine receptor 1)
- NCKAP1L (NCK associated protein 1 like)
- LST1 (leukocyte specific transcript 1)
- EVI2B (ecotropic viral integration site 2B)
- TAS2R46 (taste 2 receptor member 46)
- NLRP3 (NLR family pyrin domain containing 3)
- FCGR1BP (Fc gamma receptor Ib, pseudogene)
- CD84 (CD84 molecule)
- CD226 (CD226 molecule)
- BIN2 (bridging integrator 2)
- LAIR1 (leukocyte associated immunoglobulin like receptor 1)
- FCGR1A (Fc gamma receptor Ia)
- TREM2 (triggering receptor expressed on myeloid cells 2)
- SIGLEC8 (sialic acid binding Ig like lectin 8)
- CSF1R (colony stimulating factor 1 receptor)
- C1orf162 (chromosome 1 open reading frame 162)
- TAS2R13 (taste 2 receptor member 13)
- ZEB2 (zinc finger E-box binding homeobox 2)
- FLI1 (Fli-1 proto-oncogene, ETS transcription factor)
- TLR6 (toll like receptor 6)
- TBXAS1 (thromboxane A synthase 1)
- WIPF1 (WAS/WASL interacting protein family member 1)
- SFMBT2 (Scm like with four mbt domains 2)
- MILR1 (mast cell immunoglobulin like receptor 1)
- CD68 (CD68 molecule)
- SPDYE9 (speedy/RINGO cell cycle regulator family member E9)
- ADGRE2 (adhesion G protein-coupled receptor E2)
- GIMAP2 (GTPase, IMAP family member 2)
- PIK3R5 (phosphoinositide-3-kinase regulatory subunit 5)
- C3AR1 (complement C3a receptor 1)
- IKZF1 (IKAROS family zinc finger 1)
- ATM (ATM serine/threonine kinase)
- TFEC (transcription factor EC)
- MARCHF1 (membrane associated ring-CH-type finger 1)
- SUMO4 (small ubiquitin like modifier 4)
- MYO1F (myosin IF)
- GPR65 (G protein-coupled receptor 65)
- RNASE6 (ribonuclease A family member 6)
- ARRB2 (arrestin beta 2)
- CD86 (CD86 molecule)
- CSF2RA (colony stimulating factor 2 receptor subunit alpha)
- IGSF6 (immunoglobulin superfamily member 6)
- MS4A6A (membrane spanning 4-domains A6A)
- MS4A4A (membrane spanning 4-domains A4A)
- BTBD18 (BTB domain containing 18)
- LCP2 (lymphocyte cytosolic protein 2)
- P2RY13 (purinergic receptor P2Y13)
- C11orf65 (chromosome 11 open reading frame 65)
- GIT2 (GIT ArfGAP 2)

Gene set: L3MBTL4-AS1
